# sodium ion import across plasma membrane

Organism: Canis lupus familiaris
Source: Gene Ontology annotations
Aspect: biological process
Evidence codes: IBA biological aspect of ancestor; IEA electronic annotation

The directed movement of sodium ions from outside of a cell, across the plasma membrane and into the cytosol.

Genes annotated directly: involved in, IEA (8):
HCN2, HCN4, SCN5A, SCNN1A, SCNN1B, SCNN1G, SLC6A1, SLC8A1

Genes annotated directly: involved in, IBA; IEA (10):
- SLC9A1 (solute carrier family 9 member A1)
- SLC9A2 (solute carrier family 9 member A2)
- SLC9A3 (solute carrier family 9 member A3)
- SLC9A4 (solute carrier family 9 member A4)
- SLC9A5 (solute carrier family 9 member A5)
- SLC9A6 (solute carrier family 9 member A6)
- SLC9A7 (solute carrier family 9 member A7)
- SLC9A9 (solute carrier family 9 member A9)
- SLC9C1 (solute carrier family 9 member C1)
- SLC9C2 (solute carrier family 9 member C2 (putative))

Identifier: GO:0098719
Synonyms: sodium import; sodium ion import into cell
Parent terms: is a sodium ion transmembrane transport; is a inorganic cation import across plasma membrane
